Organism: Mus musculus
Source: miEAA, GO Annotations indirect mature

microRNAs (4):
- mmu-miR-188-5p
- mmu-miR-3968
- mmu-miR-448-5p
- mmu-miR-694

microRNA set: dihydrotestosterone 17-beta-dehydrogenase activity (GO:0035410)
